# Hyperproinsulinemia

Organism: Homo sapiens
Source: Rat Genome Database disease ontology annotations
Evidence codes: EXP inferred from experiment; IAGP association of genotype and phenotype

Genes annotated directly (1):
- INS (insulin): EXP from CTD; IAGP from OMIM; IAGP from ClinVar PMID:20133622; 1 more

Identifier: DOID:9003282
Parent terms: is a diabetes mellitus
